Organism: Mus musculus
Source: miEAA, miRPathDB GO Biological process mature

microRNAs (6):
mmu-miR-125b-2-3p mmu-miR-148a-3p mmu-miR-148b-3p mmu-miR-152-3p mmu-miR-1960 mmu-miR-201-5p

microRNA set: ventricular septum development
